Organism: Mus musculus
Source: TFLink, small-scale evidence

Targets (42):
- Acvr1 (activin A receptor, type 1): chromatin immunoprecipitation assay, inferred by curator [GTRD, TRRUST]; PMID 15312519, 29087512, 27924024
- Afp (alpha fetoprotein): chromatin immunoprecipitation assay, inferred by curator [GTRD, TRRUST]; PMID 20348100, 29087512, 27924024
- Bmpr1b (bone morphogenetic protein receptor, type 1B): chromatin immunoprecipitation assay, inferred by curator [GTRD, TRRUST]; PMID 10814522, 29087512, 27924024
- Cdh1 (cadherin 1): inferred by curator [TRRUST]; PMID 19597490, 29087512
- Cdkn1a (cyclin dependent kinase inhibitor 1A): chromatin immunoprecipitation assay, inferred by curator [GTRD, TRRUST]; PMID 12429655, 29087512, 27924024
- Cdkn2b (cyclin dependent kinase inhibitor 2B): chromatin immunoprecipitation assay, inferred by curator [GTRD, TRRUST]; PMID 12429655, 29087512, 27924024
- Cebpb (CCAAT/enhancer binding protein beta): chromatin immunoprecipitation assay, inferred by curator [GTRD, TRED]; PMID 27924024, 17202159
- Cldn3 (claudin 3): chromatin immunoprecipitation assay, inferred by curator [GTRD, TRRUST]; PMID 19597490, 29087512, 27924024
- Col2a1 (collagen, type II, alpha 1): inferred by curator [TRRUST]; PMID 29087512, 12925604
- Cxadr (coxsackie virus and adenovirus receptor): inferred by curator [TRRUST]; PMID 19597490, 29087512
- Dapk1 (death associated protein kinase 1): chromatin immunoprecipitation assay, inferred by curator [GTRD, TRRUST]; PMID 29087512, 27924024, 11740493
- Dsg4 (desmoglein 4): inferred by curator [TRRUST]; PMID 29087512, 18692037
- Fshb (follicle stimulating hormone beta): inferred by curator [TRRUST]; PMID 29087512, 24739304
- Gadd45b (growth arrest and DNA-damage-inducible 45 beta): chromatin immunoprecipitation assay, inferred by curator [GTRD, TRRUST]; PMID 12933797, 29087512, 27924024
- Gast (gastrin): inferred by curator [TRRUST]; PMID 15292219, 29087512, 16139800
- Gsc (goosecoid homeobox): inferred by curator [TRRUST]; PMID 29087512, 9702197
- H19 (H19, imprinted maternally expressed transcript): inferred by curator [TRRUST]; PMID 29087512, 20427289
- Hgf (hepatocyte growth factor): inferred by curator [TRRUST]; PMID 20852387, 29087512
- Hhex (hematopoietically expressed homeobox): chromatin immunoprecipitation assay, inferred by curator [GTRD, TRRUST]; PMID 12270938, 29087512, 27924024
- Id2 (inhibitor of DNA binding 2): chromatin immunoprecipitation assay, inferred by curator [GTRD, TRRUST]; PMID 27924024, 29087512, 22421219
- Id3 (inhibitor of DNA binding 3): chromatin immunoprecipitation assay, inferred by curator [GTRD, TRRUST]; PMID 29087512, 27924024, 18477564
- Ifi204 (interferon activated gene 204): chromatin immunoprecipitation assay, inferred by curator [GTRD, TRRUST]; PMID 29087512, 27924024, 15557274
- Il10 (interleukin 10): inferred by curator [TRRUST]; PMID 14557415, 29087512
- Il9 (interleukin 9): inferred by curator [TRRUST]; PMID 29087512, 24108699
- Jun (Jun proto-oncogene, AP-1 transcription factor subunit): chromatin immunoprecipitation assay, inferred by curator [GTRD, TRRUST]; PMID 29087512, 10022869, 16139800, 27924024
- Mmp7 (matrix metallopeptidase 7): inferred by curator [TRRUST]; PMID 29087512, 23583181
- Muc5ac (mucin 5, subtypes A and C, tracheobronchial/gastric): inferred by curator [TRRUST]; PMID 14570593, 29087512; inferred by curator [TRRUST]; PMID 14570593, 29087512; inferred by curator [TRRUST]; PMID 14570593, 29087512
- Nkx2-1 (NK2 homeobox 1): inferred by curator [TRRUST]; PMID 15264213, 29087512
- Nkx2-5 (NK2 homeobox 5): inferred by curator [TRRUST]; PMID 14662776, 21152044, 29087512
- Ocln (occludin): inferred by curator [TRRUST]; PMID 19597490, 29087512
- Pparg (peroxisome proliferator activated receptor gamma): inferred by curator [TRRUST]; PMID 21836474, 29087512
- Scnn1a (sodium channel, nonvoltage-gated 1 alpha): inferred by curator [TRRUST]; PMID 18045816, 29087512
- Skil (SKI-like proto-oncogene): chromatin immunoprecipitation assay, inferred by curator [GTRD, TRRUST]; PMID 27924024, 29087512, 16314499
- Smad7 (SMAD family member 7): chromatin immunoprecipitation assay, inferred by curator [GTRD, TRRUST]; PMID 29087512, 10559222, 27924024
- Snai1 (snail family zinc finger 1): chromatin immunoprecipitation assay, inferred by curator [GTRD, TRRUST]; PMID 27924024, 29087512, 18618014
- Sstr2 (somatostatin receptor 2): chromatin immunoprecipitation assay, inferred by curator [GTRD, TRRUST]; PMID 27924024, 29087512, 11278805
- Tgfb1 (transforming growth factor, beta 1): chromatin immunoprecipitation assay, inferred by curator [GTRD, TRRUST]; PMID 15312519, 29087512, 27924024
- Tgfbr2 (transforming growth factor, beta receptor II): chromatin immunoprecipitation assay, inferred by curator [GTRD, TRRUST]; PMID 21881210, 29087512, 27924024
- Tlx2 (T cell leukemia, homeobox 2): chromatin immunoprecipitation assay, inferred by curator [GTRD, TRRUST]; PMID 9748228, 29087512, 27924024
- Tnfsf13b (tumor necrosis factor (ligand) superfamily, member 13b): chromatin immunoprecipitation assay, inferred by curator [GTRD, TRRUST]; PMID 29087512, 27924024, 18334541
- Tpsab1 (tryptase alpha/beta 1): inferred by curator [TRRUST]; PMID 29087512, 16730810
- Vegfa (vascular endothelial growth factor A): chromatin immunoprecipitation assay, inferred by curator [GTRD, TRRUST]; PMID 17053163, 29087512, 27924024

Transcription factor: Smad4 (SMAD family member 4)
